Gene list: Fc-gamma receptor III complex
Species: Homo sapiens
Database: Enrichr library Jensen COMPARTMENTS
Set type: proteins located in a subcellular compartment
Resource: http://compartments.jensenlab.org/

Genes (50):
- RHD (Rh blood group D antigen)
- SERPINB8 (serpin family B member 8)
- ITGAM (integrin subunit alpha M)
- CCL19 (C-C motif chemokine ligand 19)
- FCGR3A (Fc gamma receptor IIIa)
- CD33 (CD33 molecule)
- CD86 (CD86 molecule)
- GPNMB (glycoprotein nmb)
- SERPINB9 (serpin family B member 9)
- TYROBP (transmembrane immune signaling adaptor TYROBP)
- CD1C (CD1c molecule)
- IL1A (interleukin 1 alpha)
- IL4 (interleukin 4)
- CD19 (CD19 molecule)
- FCER2 (Fc epsilon receptor II)
- FCER1G (Fc epsilon receptor Ig)
- IL3RA (interleukin 3 receptor subunit alpha)
- CSF2 (colony stimulating factor 2)
- FCGR2A (Fc gamma receptor IIa)
- NSL1 (NSL1 component of MIS12 kinetochore complex)
- ITGAX (integrin subunit alpha X)
- HLA-DQA1 (major histocompatibility complex, class II, DQ alpha 1)
- IL10RA (interleukin 10 receptor subunit alpha)
- TAC3 (tachykinin precursor 3)
- PLA2R1 (phospholipase A2 receptor 1)
- IL5 (interleukin 5)
- CLEC4C (C-type lectin domain family 4 member C)
- HLA-DQA2 (major histocompatibility complex, class II, DQ alpha 2)
- FCGR2B (Fc gamma receptor IIb)
- NCAM1 (neural cell adhesion molecule 1)
- BST2 (bone marrow stromal cell antigen 2)
- LIN7A (lin-7 cell polarity scaffold A)
- TNFRSF8 (TNF receptor superfamily member 8)
- FCGR1A (Fc gamma receptor Ia)
- IFNG (interferon gamma)
- IL3 (interleukin 3)
- CR1 (complement C3b/C4b receptor 1 (Knops blood group))
- CASK (calcium/calmodulin dependent serine protein kinase)
- LIPA (lipase A, lysosomal acid type)
- CNTN5 (contactin 5)
- ITGAL (integrin subunit alpha L)
- ZNF79 (zinc finger protein 79)
- IL9 (interleukin 9)
- IL5RA (interleukin 5 receptor subunit alpha)
- CXCL1 (C-X-C motif chemokine ligand 1)
- IL6R (interleukin 6 receptor)
- FCGR3B (Fc gamma receptor IIIb)
- C5AR1 (complement C5a receptor 1)
- RHCE (Rh blood group CcEe antigens)
- C3AR1 (complement C3a receptor 1)
